post-chaperonin tubulin folding pathway
Macaca mulatta, Gene Ontology annotations

Completion of folding of alpha- and beta-tubulin; takes place subsequent to chaperonin-mediated partial folding; mediated by a complex of folding cofactors.

Identifier: GO:0007023
Parent terms: is a tubulin complex assembly
Aspect: biological process
Evidence codes: IBA biological aspect of ancestor; IEA electronic annotation

Genes annotated directly (2):
- TBCC (tubulin folding cofactor C): involved in, IEA; IBA
- TBCE (tubulin folding cofactor E): involved in, IEA; IBA

Genes annotated directly: involved in, IEA (4):
- TBCD (tubulin folding cofactor D)
- TBCA (tubulin folding cofactor A)
- TBCB (tubulin folding cofactor B)
- LOC712612 (tubulin-specific chaperone A)
